NADPH-iron-sulfur [2Fe-2S] protein oxidoreductase activity
Dictyostelium discoideum, Gene Ontology annotations

Catalysis of the reaction: 2 oxidized [2Fe-2S]-[protein] + NADPH = 2 reduced [2Fe-2S]-[protein] + NADP+ + H+.

Identifier: GO:0160246
Parent terms: is a oxidoreductase activity, acting on iron-sulfur proteins as donors, NAD or NADP as acceptor
Aspect: molecular function
Evidence codes: IEA electronic annotation

Genes annotated directly (1):
- redC (NADPH-dependent diflavin oxidoreductase 1): enables, IEA
